Organism: Saccharomyces cerevisiae S288C
Source: Gene Ontology annotations
Aspect: biological process
Evidence codes: IBA biological aspect of ancestor; IMP mutant phenotype

Genes annotated directly (1):
- RAP1 (DNA-binding transcription factor RAP1): involved in, IMP PMID:16096640; IBA

GO term: protection from non-homologous end joining at telomere
A process that prevents non-homologous end joining at telomere, thereby ensuring that telomeres do not fuse.
Identifier: GO:0031848
Synonyms: protection from NHEJ-mediated telomere fusion
Parent terms: is a telomere maintenance in response to DNA damage; part of telomere capping
